# protein neddylation

Organism: Macaca mulatta
Source: Gene Ontology annotations
Aspect: biological process
Evidence codes: IBA biological aspect of ancestor; IEA electronic annotation

Covalent attachment of the ubiquitin-like protein NEDD8 (RUB1) to another protein.

Genes annotated directly (2):
- UBA3 (ubiquitin like modifier activating enzyme 3): involved in, IEA; IBA
- UBE2M (ubiquitin conjugating enzyme E2 M): involved in, IBA; IEA

Genes annotated directly: involved in, IEA (5):
UBE2F, RNF7, NAE1, TRIM40, RBX1

Identifier: GO:0045116
Synonyms: RUB1-protein conjugation
Parent terms: is a protein modification by small protein conjugation
